Organism: Escherichia coli K-12
Source: Gene Ontology annotations
Aspect: molecular function
Evidence codes: IBA biological aspect of ancestor; IDA direct assay; IEA electronic annotation

Genes annotated directly (1):
- allC: enables, IDA PMID:10601204; IDA PMID:20038185; IEA; IBA

GO term: allantoate deiminase activity
Catalysis of the reaction: allantoate + H2O + 2 H+ = (S)-2-ureidoglycine + NH4+ + CO2.
Identifier: GO:0047652
Parent terms: is a hydrolase activity, acting on carbon-nitrogen (but not peptide) bonds, in linear amidines
